Organism: Homo sapiens
Source: ChEA3 tissue library, muscle
Content: genes co-expressed with the factor in samples of this tissue

Co-expressed genes (300):
ALDH8A1, SULT1C2, CCL16, ZNF268, S1PR3, EPHA3, ODAD1, CRELD2, ARGFXP1, CPT2, OSBPL10, RP11-229P13.2, BIRC6, RALGAPA1P1, MYO9A, ERBIN, SEC22A, ARHGAP5, BMPR1A, ZDBF2, DMXL1, RP11-795J1.2, PLEKHG6, CEP192, ICE2,
C5AR2, HELZ, SETX, ZBTB37, BRWD1, DOP1A, GTF2IRD2, AC068724.1, PDSS1P1, MTRNR2L6, RAB11FIP1P1, APOC1P1, RICTOR, ATAD2B, VPS13A, ASAH2B, USP34, HERC1, RAPGEF6, VPS13C, GPATCH2L, BAZ2B, CD6, RASSF9, TCP11L2,
SCAF8, RP11-259P15.4, MGA, CEP85L, CHD9, MED13, ZNF283, UBR5, CAMSAP2, KCNRG, ZNF780B, KANSL1L, LNPEP, ZNF790, ZNF98, ARHGEF12, ZNF772, SACS, KLHL24, ICA1L, RALGAPA1, TULP4, N4BP2L2, LRP6, SLC60A2,
ZNF292, MTRNR2L4, ZNF805, RTCA, ARFGEF1, RTTN, TOR3A, SPG11, VPS8, ZNF644, AC096949.1, CPLANE1, RELL1, PIKFYVE, BMP2KL, IL27RA, MLH3, AKAP9, MKLN1, CEP350, DNAH3, PKD2L2, MTRNR2L1, HIPK3, KDM4C,
XPO4, LRP1B, ALMS1, RP11-18B3.2, ZFR2, ZNF141, ANKAR, CENPC, RP11-176H8.1, PHIP, ZFX, ERCC6L2, GPR18, CCDC39, APC, DENND4C, PPP6R3, ZBTB20, ZNF460, AC006994.1, ANKRD17, WDR33, RPL21P50, MTR, MED13L,
GREB1L, ZNF606, SRMP2, MTMR12, RP11-107E21.1, ZNF875, MTRNR2L11, FOCAD, ZNF808, PTPRQ, RP11-1023L17.1, CHD6, PCDHGB8P, DYRK1A, ZNF573, ZNF417, FANCC, RP11-33B1.1, LNPK, LARP4P, LCOR, BLTP1, FNIP1, ARID2, SENP6,
NHLRC2, ZNF555, ZNF254, JAK2, HEATR5B, SYNE1, ANKRD36, ZNF451, LTN1, ADAM20, METTL25, NCOA2, RP11-777B9.5, RLF, ZBED6, MKRN5P, RP11-1070B7.3, ADGRF2P, MAP3K2, PIAS2, ATM, HMBOX1, NAA25, FSD1L, ZNF638,
TET2, ZNF44, RNF19A, ZNF543, ZNF510, PHB1P12, ATG2B, AC003989.4, GAPVD1, EPB41L5, RRP8, MAP3K4, ATF7IP, LRIG2, VIM2P, MTRNR2L10, SALL4P7, ZNF264, AGBL1, RP11-57K17.1, ZFP30, FBXO30, PCDHGA8, ARFGEF2, RGS9,
AC110602.1, SCAF11, TRPM7, LONP2, RP11-383J24.2, ZNF148, ZNF234, ZNF782, USF3, ELF2, APLF, MTRNR2L8, RP11-211A18.1, TUBD1, INPP4B, SMAD4, TTBK2, NBEAL1, ZNF548, ZNF800, NBAS, PHC3, NPHP1, WDFY3, PTPN4,
BRAF, FBXO38, KDM5A, GDAP2, SLC25A36, CRYBG3, SYAP1, ZNF385D, PNPT1P1, RIMKLBP2, ZNF484, TAS2R30, WDR7, ZMYM2, VPS26BP1, RIF1, VEZT, ZNF594, XIAP, TOGARAM1, BRD10, LIFR, RANBP2, RBM12B, SNX13,
DMD, SUN3, STON2, VPS54, PTAR1, PPP1R9A, MON2, VPS13D, ZFYVE16, PTGR3, CEP97, PEX13, YBX1P3, SMG1P5, ZNF774, SERAC1, MDM4, CDKAL1, LRBA, ARGFX, RP11-454F8.2, RP11-528A10.2, GAN, PCDHGB9P, RBM15,
RP11-18B3.3, MYCBP2, NSD1, ZNF844, FANCM, AGO3, CDK13, PHF3, SP4, IHO1, TAS2R31, ANKRD36B, SPAG9, MTRNR2L13, AC121251.1, RP11-1415C14.3, UBR2, PCM1, ZNF81, ZNF776, POU2F1, ZNF791, AC092641.2, MALT1, RPL12P20

Transcription factor: ZNF160 (zinc finger protein 160)
